GO term: otic vesicle development
Species: Gallus gallus
Database: Gene Ontology annotations
Description: The process whose specific outcome is the progression of the otic vesicle over time, from its formation to the mature structure. The otic vesicle is a transient embryonic structure formed during development of the vertebrate inner ear.
Identifier: GO:0071599
Parent terms: is a sensory organ development; is a tube development; is a inner ear development; is a epithelium development
Child terms with annotated genes: otic vesicle morphogenesis (2)
Aspect: biological process
Evidence codes: IEA electronic annotation

Genes annotated directly (1):
- SOX9 (SRY-box 9): involved in, IEA

Further genes annotated to more specific terms (2):
- PROX1 (prospero homeobox 1)
- TCAP (titin-cap)
